Organism: Homo sapiens
Source: BloodGen3 blood transcription modules
Method: co-expression across 16 blood transcriptome conditions

Genes (21):
C10orf88 ERMP1 FASTKD1 FBXL12 HSCB LAS1L LDAH LOC90826 MEAF6 MPHOSPH6 MTX2 PARP2 POLD1 PPAT PXMP2 RPP38 RTN4IP1 SACS SLC33A1 TSFM ZBTB3

Module: M14.34 Gene transcription
Module aggregate: A2
